Organism: Mus musculus
Source: miEAA, miRTarBase mature

microRNAs (2):
- mmu-miR-1199-5p
- mmu-miR-871-5p

microRNA set: Cdhr4
